# Abnormal preputium morphology

Organism: Homo sapiens
Source: Human Phenotype Ontology gene annotations

An abnormality of the retractable fold of skin that covers the tip of the penis.

Genes with this phenotype in their diseases (23):
- BRCA1 (BRCA1 DNA repair associated): Fanconi anemia (ORPHA:84, occasional)
- BRCA2 (BRCA2 DNA repair associated): Fanconi anemia (ORPHA:84, occasional)
- BRIP1 (BRCA1 interacting DNA helicase 1): Fanconi anemia (ORPHA:84, occasional)
- ERCC4 (ERCC excision repair 4, endonuclease catalytic subunit): Fanconi anemia (ORPHA:84, occasional)
- FAAP100 (FA core complex associated protein 100): Fanconi anemia (ORPHA:84, occasional)
- FANCA (FA complementation group A): Fanconi anemia (ORPHA:84, occasional)
- FANCB (FA complementation group B): Fanconi anemia (ORPHA:84, occasional)
- FANCC (FA complementation group C): Fanconi anemia (ORPHA:84, occasional)
- FANCD2 (FA complementation group D2): Fanconi anemia (ORPHA:84, occasional)
- FANCE (FA complementation group E): Fanconi anemia (ORPHA:84, occasional)
- FANCF (FA complementation group F): Fanconi anemia (ORPHA:84, occasional)
- FANCG (FA complementation group G): Fanconi anemia (ORPHA:84, occasional)
- FANCI (FA complementation group I): Fanconi anemia (ORPHA:84, occasional)
- FANCL (FA complementation group L): Fanconi anemia (ORPHA:84, occasional)
- FANCM (FA complementation group M): Fanconi anemia (ORPHA:84, occasional)
- MAD2L2 (mitotic arrest deficient 2 like 2): Fanconi anemia (ORPHA:84, occasional)
- PALB2 (partner and localizer of BRCA2): Fanconi anemia (ORPHA:84, occasional)
- RAD51 (RAD51 recombinase): Fanconi anemia (ORPHA:84, occasional)
- RAD51C (RAD51 paralog C): Fanconi anemia (ORPHA:84, occasional)
- RFWD3 (ring finger and WD repeat domain 3): Fanconi anemia (ORPHA:84, occasional)
- SLX4 (SLX4 structure-specific endonuclease subunit): Fanconi anemia (ORPHA:84, occasional)
- UBE2T (ubiquitin conjugating enzyme E2 T): Fanconi anemia (ORPHA:84, occasional)
- XRCC2 (X-ray repair cross complementing 2): Fanconi anemia (ORPHA:84, occasional)

Further genes annotated to more specific terms (15):
- APC2 (APC regulator of Wnt signaling pathway 2)
- AR (androgen receptor)
- CENPT (centromere protein T)
- CTCF (CCCTC-binding factor)
- DKC1 (dyskerin pseudouridine synthase 1)
- EIF4A2 (eukaryotic translation initiation factor 4A2)
- ERMARD (ER membrane associated RNA degradation)
- FERMT1 (FERM domain containing kindlin 1)
- KDM6B (lysine demethylase 6B)
- MAMLD1 (mastermind like domain containing 1)
- MARK2 (microtubule affinity regulating kinase 2)
- NSD1 (nuclear receptor binding SET domain protein 1)
- PQBP1 (polyglutamine binding protein 1)
- SIN3A (SIN3 transcription regulator family member A)
- UBR5 (ubiquitin protein ligase E3 component n-recognin 5)

Identifier: HP:0100587
Synonyms: Abnormality of the preputium
Parent terms: is a Abnormal penis morphology
Child terms with annotated genes: Phimosis (13); Ventral shortening of foreskin (2)
